Z4.aappa
Caenorhabditis elegans, WormBase anatomy annotations

post-embryonic cell of pedigree Z4.aappa

Identifier: WBbt:0007742
Parent terms: is a post-embryonic cell

Genes expressed here (1):
- lin-12 (lin-12/Notch intracellular domain): WBPaper00002277
